Set: apoptotic body
Species: Homo sapiens
Database: Harmonizome dataset COMPARTMENTS Text-mining Protein Localization Evidence Scores
Description: A fragment containing parts of a dying cell. Apoptotic bodies can be formed during the execution phase of the apoptotic process, when the cell's cytoskeleton breaks up and causes the membrane to bulge outward. These bulges may separate from the cell, taking a portion of cytoplasm with them, to become apoptotic bodies. These are then engulfed by phagocytic cells, and their components recycled. (Gene Ontology, GO_0097189)
Set type: cellular component
Association: protein-cellular component associations from automated text-mining of biomedical literature
Measurement: association by text-mining

Genes (137):
CASP3, BAX, DNTT, ANXA5, CASP9, TP53, PARP1, TMEM132D, CASP8, BCL2, FASLG, BCL2L1, PCNA, CARD17P, OTULINL, LCN9, TNF, CASP6, TMEM59L, JUN, BIRC5, AIFM1, CD4, SP2, CLU,
CCNB1, AKT1, CDKN1A, TGFB1, SARAF, TNFRSF10B, TAOK2, CSF2, IL1B, IFT70B, DNAJC28, IGKV3-20, PTGS2, FOS, MIB1, CD68, APOH, TAOK1, JMJD6, NCAM1, TMEM123, MGP, CAT, GZMB, OTP,
TNFSF10, MIR197, CASP2, H2BC8, H2BC10, H2BC6, MERTK, BIRC7, BECN1, TIA1, TNFRSF1A, CD40LG, HRAS, HNF1B, MIR223, APAF1, MFGE8, KRT20, BAD, MAPK8, AHSG, STYK1, GDF15, IL2, REL,
ASGR2, ASGR1, PRF1, CCND1, HECA, HSPA4, THOC7, ATG7, GSTA3, GSTA2, GSTA4, MIR191, GSTA1, MKI67, ALOX12, PGM1, TNFRSF1B, RO60, ONECUT3, LYAR, SOD2, CASP4, CRIPTO, NUMA1, CD5,
CCL23, TRIM21, CASP7, DIABLO, CDKN1B, BOK, FCN2, TSPO, IL6, TYMS, ALPG, ALPL, ALPP, PLXNC1, VEGFA, CIAO1, CCT8, SCARB2, CAVIN2, IGF1, VPS72, EGFR, HBA1, OLR1, SIGLEC14,
HBA2, CD36, GAST, SEBOX, RUNX1T1, IL11, STAT3, CSPP1, H2AX, RPS29, XIAP, HLA-B
